Gene list: voltage-gated cation channel activity (GO:0022843)
Species: Caenorhabditis elegans
Database: WormEnrichr library GO Molecular Function GeneRIF Predicted zscore
Set type: genes predicted for the term from their co-expression with genes already linked to it

Genes (200):
aexr-3, tbc-16, kin-1, unc-9, rhgf-1, rga-6, ptl-1, unc-36, cdka-1, pll-1, lge-1, C03H5.6, tom-1, unc-1, nep-26, gpa-7, unc-77, avr-14, nep-11, daf-37, unc-31, F21D12.3, frm-8, snt-4, slo-1,
ncx-4, cho-1, atln-2, cpna-5, rbf-1, sad-1, twk-43, nep-21, slo-2, rgs-6, nca-2, F28E10.1, dgk-1, K05F1.6, seb-3, ZK265.7, cest-19, unc-10, frpr-9, glr-5, ubc-21, srsy-2, npr-16, tax-6, marc-5,
K09E4.4, npr-27, madd-4, npr-7, unc-58, scd-2, twk-17, dgk-3, eat-4, R02D5.6, F20A1.4, gpa-3, pde-4, aat-5, glc-3, mgl-2, T28D6.5, H10E21.5, F19C6.3, gnrr-4, ccb-1, klp-4, abts-3, shl-1, gar-2,
unc-17, pghm-1, lim-9, K02F2.5, tbc-8, T12A7.2, cah-2, F54C9.7, flp-9, mec-9, unc-80, lgc-56, ZK721.3, che-7, qui-1, C26D10.6, Y119C1B.3, ilcr-1, mfsd-6, glb-24, F54G2.1, exp-2, flp-1, jip-1, cal-4,
sipa-1, tag-180, cah-6, lev-10, kcc-2, unc-13, plc-1, dop-5, sol-1, snn-1, DH11.5, unc-18, acy-2, unc-41, F10E7.9, sue-1, nssp-70, ckr-2, apt-9, dop-2, VM106R.1, gar-1, mgl-3, bug-1, ida-1,
mpz-1, npr-2, sul-2, ZC581.9, trp-2, sbt-1, nrx-1, clip-1, glb-25, lgc-58, dyn-1, cla-1, tmc-1, nrsn-1, lgc-46, nanp-1, egl-8, gbb-2, W05H12.1, lron-14, dgk-5, nlp-14, mec-1, kcnl-3, pdfr-1,
tyra-3, rpy-1, kcnl-1, lgc-39, dmsr-1, gpcp-1, rimb-1, F32B5.7, prhg-1, unc-25, twk-2, unc-79, cha-1, amt-3, snt-1, unc-103, arcp-1, cab-1, trp-1, npr-3, clh-2, F20D6.8, unc-2, pdf-1, drn-1,
kvs-3, egl-21, lron-5, ubc-17, dmsr-8, gbb-1, tpa-1, pde-1, dop-1, klu-1, npr-18, mec-18, trk-1, egl-2, syd-1, ckr-1, H01G02.3, unc-7, F25E5.16, dop-3, pitp-1, aex-3, jnk-1, unc-104, rab-3
